root hair
Homo sapiens, Harmonizome dataset COMPARTMENTS Text-mining Protein Localization Evidence Scores

A long, thin projection from a root epidermal cell that contains F-actin and tubulin, and a cell wall. (Gene Ontology, GO_0035618)

Set type: cellular component
Association: protein-cellular component associations from automated text-mining of biomedical literature
Measurement: association by text-mining

Genes (102):
- ATN1 (atrophin 1)
- HMGA2 (high mobility group AT-hook 2)
- GUSB (glucuronidase beta)
- ZFP62 (ZFP62 zinc finger protein)
- NLRC3 (NLR family CARD domain containing 3)
- NIN (ninein)
- SLC15A4 (solute carrier family 15 member 4)
- ERN2 (endoplasmic reticulum to nucleus signaling 2)
- DECR1 (2,4-dienoyl-CoA reductase 1)
- FAM3A (FAM3 metabolism regulating signaling molecule A)
- KRT24 (keratin 24)
- EXOC7 (exocyst complex component 7)
- NUP133 (nucleoporin 133)
- NUP85 (nucleoporin 85)
- GNL2 (G protein nucleolar 2)
- MNX1 (motor neuron and pancreas homeobox 1)
- WDR1 (WD repeat domain 1)
- ASPG (asparaginase)
- SP7 (Sp7 transcription factor)
- SH2D3A (SH2 domain containing 3A)
- DUSP11 (dual specificity phosphatase 11)
- MED8 (mediator complex subunit 8)
- IGSF9 (immunoglobulin superfamily member 9)
- RND1 (Rho family GTPase 1)
- NFYC (nuclear transcription factor Y subunit gamma)
- RTN4R (reticulon 4 receptor)
- LSM4 (LSM4 homolog, U6 small nuclear RNA and mRNA degradation associated)
- KDELR1 (KDEL endoplasmic reticulum protein retention receptor 1)
- KLK15 (kallikrein related peptidase 15)
- ENTPD1 (ectonucleoside triphosphate diphosphohydrolase 1)
- MYB (MYB proto-oncogene, transcription factor)
- ATL1 (atlastin GTPase 1)
- CACNA1B (calcium voltage-gated channel subunit alpha1 B)
- GNL1 (G protein nucleolar 1)
- INPP1 (inositol polyphosphate-1-phosphatase)
- CEP131 (centrosomal protein 131)
- RHAG (Rh associated glycoprotein)
- SLC20A1 (solute carrier family 20 member 1)
- ROBO4 (roundabout guidance receptor 4)
- DGAT2L6 (diacylglycerol O-acyltransferase 2 like 6)
- RMND5A (required for meiotic nuclear division 5 homolog A)
- ATP6V0B (ATPase H+ transporting V0 subunit b)
- TP63 (tumor protein p63)
- AGK (acylglycerol kinase)
- ERH (ERH mRNA splicing and mitosis factor)
- PFN1 (profilin 1)
- CDKN2A (cyclin dependent kinase inhibitor 2A)
- MGAM (maltase-glucoamylase)
- PNMA2 (PNMA family member 2)
- NCKAP1 (NCK associated protein 1)
- AGPS (alkylglycerone phosphate synthase)
- MINK1 (misshapen like kinase 1)
- PTDSS1 (phosphatidylserine synthase 1)
- SEH1L (SEH1 like nucleoporin)
- SCP2 (sterol carrier protein 2)
- PLEK (pleckstrin)
- ATP6V0C (ATPase H+ transporting V0 subunit c)
- PFN4 (profilin family member 4)
- PFN2 (profilin 2)
- SELENBP1 (selenium binding protein 1)
- BTNL2 (butyrophilin like 2)
- AMT (aminomethyltransferase)
- GRHL1 (grainyhead like transcription factor 1)
- ERN1 (endoplasmic reticulum to nucleus signaling 1)
- SDHAF2 (succinate dehydrogenase complex assembly factor 2)
- MGP (matrix Gla protein)
- SLC29A2 (solute carrier family 29 member 2)
- FPGS (folylpolyglutamate synthase)
- RB1 (RB transcriptional corepressor 1)
- EXOC5 (exocyst complex component 5)
- UGDH (UDP-glucose 6-dehydrogenase)
- PCTP (phosphatidylcholine transfer protein)
- SQLE (squalene epoxidase)
- DNAH8 (dynein axonemal heavy chain 8)
- GGA3 (golgi associated, gamma adaptin ear containing, ARF binding protein 3)
- GCNT4 (glucosaminyl (N-acetyl) transferase 4)
- MLLT1 (MLLT1 super elongation complex subunit)
- SLC26A2 (solute carrier family 26 member 2)
- PIKFYVE (phosphoinositide kinase, FYVE-type zinc finger containing)
- NMS (neuromedin S)
- GCNT1 (glucosaminyl (N-acetyl) transferase 1)
- LAX1 (lymphocyte transmembrane adaptor 1)
- FER (FER tyrosine kinase)
- H2AZ1 (H2A.Z variant histone 1)
- CHRFAM7A (CHRNA7 (exons 5-10) and FAM7A (exons A-E) fusion)
- GCNT2 (glucosaminyl (N-acetyl) transferase 2 (I blood group))
- NDUFAB1 (NADH:ubiquinone oxidoreductase subunit AB1)
- EXOC6 (exocyst complex component 6)
- ALK (ALK receptor tyrosine kinase)
- A4GALT (alpha 1,4-galactosyltransferase (P1PK blood group))
- PVR (PVR cell adhesion molecule)
- CLPS (colipase)
- RBMS1 (RNA binding motif single stranded interacting protein 1)
- SPTBN1 (spectrin beta, non-erythrocytic 1)
- EXOC2 (exocyst complex component 2)
- ATP12A (ATPase H+/K+ transporting non-gastric alpha2 subunit)
- ATP4A (ATPase H+/K+ transporting subunit alpha)
- ACSL1 (acyl-CoA synthetase long chain family member 1)
- SLC25A3 (solute carrier family 25 member 3)
- FMN1 (formin 1)
- ENTPD5 (ectonucleoside triphosphate diphosphohydrolase 5)
- MOGS (mannosyl-oligosaccharide glucosidase)
